Curated Gene Ontology annotations of one organism
Evidence codes: EXP inferred from experiment; ISS sequence or structural similarity

6-methylsalicylate decarboxylase activity (molecular function, GO:0047596)
- macB (Decarboxylase macB): enables, ISS

6-methylsalicylic acid synthase activity (molecular function, GO:0050641)
- macA (6-methylsalicylic acid synthase): enables, EXP PMID:28926261

Organism: Penicillium terrestre
